Organism: Homo sapiens
Source: Gene Ontology annotations
Aspect: biological process
Evidence codes: IDA direct assay; IMP mutant phenotype

Genes annotated directly (2):
- TRIM15 (tripartite motif containing 15): involved in, IMP PMID:18248090
- BST2 (bone marrow stromal cell antigen 2): involved in, IDA PMID:19036818; IDA PMID:20686043; IDA PMID:20943977

GO term: negative regulation of intracellular transport of viral material
Any process that stops, prevents or reduces the frequency, rate or extent of intracellular transport of viral material.
Identifier: GO:1901253
Synonyms: down regulation of egress of virus within host cell; down regulation of movement of virus within host cell; down regulation of viral egress; down-regulation of egress of virus within host cell; down-regulation of movement of virus within host cell; down-regulation of viral egress
Parent terms: is a regulation of intracellular transport of viral material; is a negative regulation of viral life cycle
Regulates: negatively regulates intracellular transport of virus
